# septin ring

Organism: Nakaseomyces glabratus CBS 138
Source: Gene Ontology annotations
Aspect: cellular component
Evidence codes: IEA electronic annotation

A tight ring-shaped structure that forms in the division plane at the site of cytokinesis; composed of members of the conserved family of filament-forming proteins called septins as well as septin-associated proteins. This type of septin structure is observed at the bud neck of budding fungal cells, at the site of cell division in animal cells, at the junction between the mother cell and a pseudohyphal projection, and also within hyphae of filamentous fungi at sites where a septum will form.

Genes annotated directly (1):
- CAGL0I01188g: located in, IEA

Further genes annotated to more specific terms (4):
CAGL0J00693g, CAGL0G06754g, CAGL0E03564g, CAGL0F00275g

Identifier: GO:0005940
Parent terms: is a septin cytoskeleton; part of cytoskeleton; part of cell cortex
Child terms with annotated genes: prospore septin ring (1); mating projection septin ring (1); medial cortex septin ring (5)
